Organism: Homo sapiens
Source: CellMarker 2.0
Tissue: Kidney
Condition: Corticotroph tumor

Marker genes (8):
- POMC (proopiomelanocortin): experiment (PMID 33773184)
- PCSK1N (proprotein convertase subtilisin/kexin type 1 inhibitor): experiment (PMID 33773184)
- PITX1 (paired like homeodomain 1): experiment (PMID 33773184)
- TBX19 (T-box transcription factor 19): experiment (PMID 33773184)
- CHGB (chromogranin B): experiment (PMID 33773184)
- SCG2 (secretogranin II): experiment (PMID 33773184)
- EPCAM (epithelial cell adhesion molecule): experiment (PMID 33773184)
- RASD1 (ras related dexamethasone induced 1): experiment (PMID 33773184)

Cell type: Corticotroph tumor cell, Kidney, Corticotroph tumor
Papers: A human ACTH-secreting corticotroph tumoroid model: Novel Human ACTH-Secreting Tumor Cell in vitro Model. EBioMedicine 2021 (PMID 33773184)
